# ZSCAN20 (zinc finger and SCAN domain containing 20)

Organism: Homo sapiens
Source: ChEA3 tissue library, brain
Content: genes co-expressed with the factor in samples of this tissue

Co-expressed genes (300):
ARAFP2, RP11-424E7.6, TRIM60P16, RP11-335L23.2, RP11-445P19.2, RP11-104D21.1, RP11-216M21.8, CH17-78J1.1, GS1-388B5.2, RP11-478C1.8, GPR31, ZKSCAN8P2, C11orf40, RP11-191A15.4, OR5AN2P, PTCD2P2, RP11-846F4.11, HMGB1P30, RPS20P20, RP3-407E4.3, IL18RAP, RP11-292K15.2, RPEP2, ABCA13, LRRC37A14P,
DCAF12L1, GS1-115G20.2, ITIH3, PPP1R26P4, CTD-2089O24.2, AC007064.25, CASP5, RP11-331H13.1, C8B, EMBP1, KRT18P17, OR52N2, VN2R19P, TPTE2, RPSAP13, OR1L1, RP11-316M21.9, ACCSL, RP11-390F10.3, OR10A2, RAD54B, ZSCAN21, CHCHD4P5, AC255093.2, REG1B,
PSMC1P13, RP5-1059H15.1, KRT18P7, RP4-687K1.2, KRTAP5-8, S100A5, RP5-827A12.2, RP11-474L23.3, NBPF19, CCNB1IP1P1, SALL2, CFAP91, SLC35D4, RGS21, AF131215.1, PDK1, KLHDC9, RP11-68D16.1, ZDHHC20P3, CPED1, CTSE, SAP18P3, ALG1L7P, AC011330.5, ZNRF4,
RP11-81M19.3, C2orf69P1, RP11-203I16.7, ZNF519, ZNF215, TEFM, RBM17P3, RP4-659I19.1, OR13C1P, IGHV3-38, KLK15, NUP214, RP11-713P14.1, PRKY, RP4-539M6.18, SPACDR, NOSTRIN, RP11-156P1.2, OPTC, NDUFA5P9, UGT2B7, RP11-313P13.4, CLCP2, PSG3, MYPN,
RP11-21M7.2, ZNF335, RP11-170N16.2, IQCB1, IGHEP2, GPR146, SLCO4C1, PRPF8, PRC1, RP11-578F21.6, RP5-1065J22.4, B3GALT4, TTI1, AC096775.2, ENO1P3, CYSRT1, MYO1H, RP11-164C12.1, ATP6V1G1P7, RP11-234P3.4, NEIL3, TSPAN16, HIF1A, CYCSP4, RP13-395E19.4,
BABAM2, ZSCAN2, B3GALT1, THADA, ANXA4, BUB1B-PAK6, ANP32E, MOCS1P1, ANTXRL, C8orf44, DMXL1, RP11-535I24.2, RP11-316K19.3, PMS2P7, SPATA25, CCDC175, FKBP4P1, MRGPRD, RP11-3K24.1, SLC30A2, FHDC1, RPL12P40, RP11-361M10.3, NT5DC4, SLC35F5,
WEE1, GALR1, BRCC3, NUDT19, TP53, ZFAT, MYOM3, ZNF549, RP11-509P12.1, ZNF736P11Y, VDAC1P12, DOCK8, GPR65, DIRC3, MCM7, EBLN2, RGPD1, CTCFL, RSL24D1P5, RDH16, OR7G1, UIMC1, RP11-23B7.4, RP11-507M3.1, KHDC1L,
ZNF76, BX842568.4, BP-2168N6.1, APOBEC3A, RP11-651J20.1, ZNF772, RPL17P50, DDX10P1, RANBP17, DOK2, ABCF3, THOC5, RP11-802O23.4, FGD1, CBLL2, TINCR, RPS15AP16, CDK5RAP1, CENPF, TMEM150B, NIM1K, GOLGA6L9, KBTBD2, SPAG5, CLN5,
RP11-252A24.2, COG4, GFM1, POTEH, SHROOM3, CTTN, AMD1P4, AC009060.1, STX8P1, LLNLF-191C12.1, TMT1B, SLC22A25, CLCP1, RPL23AP10, RPS20P22, DDX18, FABP2, SGSH, DOCK11, MTCYBP22, DISC1, TRPM5, ATM, NCMAP, HSPA8P6,
RPS27AP3, NUP210P3, RP11-235G24.2, HAUS5, MIER1, ASZ1, PPP6R3, MED12L, CAPS2, SYT8, AGO4, ZFYVE26, BRD8, MAML3, OR1J1, AC004076.7, ANKRD44, ERVW-1, MFSD1P1, TMEM209, RP11-111M22.2, CYP4F8, DAAM1, ICAM4, RP11-529A4.7,
CCDC200, WDHD1, ARHGAP11B, MEIS3P2, PAQR9, XKR5, USP40, TNFRSF9, PSMD11, MAP3K19, INTS6, TMEM52B, RPS3P2, ALPK1, KLRC4-KLRK1, CTB-51E13.1, GABPB2, ALG1L2, BNIP1, CISD1P1, MYH13, CCDC14, RP1-76C18.1, NANOGP6, CYP4A22,
RP3-469D22.1, ZNF626, RP11-568K15.1, PIK3AP1, TOP3B, RP11-428G5.7, MMS22L, ELMO2, SKIC3, FRMD8P1, GON4L, CATSPERB, HCAR1, PABIR3, BUB1, TSPAN10, RP3-382I10.7, CTC-260E6.2, G6PC1, NDUFA5, ARMH1, RNFT2, EPHA3, ERCC6, CDH26
